Gene list: liothyronine CTD 00006943
Species: Homo sapiens
Database: Enrichr library DSigDB
Set type: genes related to a drug: targets, kinase assay hits, perturbation signatures and literature links
Resource: http://tanlab.ucdenver.edu/DSigDB/DSigDBv1.0/

Genes (162):
ABCF3, ACBD4, ADAM12, ADAM15, ADAM19, ADD2, ADH1B, ADRB2, AHR, AKAP12, AKIRIN2, AKR1C1, AKR1C2, AKR1C3, AKT1, ALDH1A3, ALPL, APOL1, APP, ARHGEF25, ASPM, BAD, BAX, BCL2, BCL2L1,
BMP2, BMP6, BTN2A1, C20orf204, CAPNS1, CASP3, CCDC71, CCL5, CCNA2, CCND1, CCNE1, CDC45, CDKN1A, CDKN1B, CHEK1, COL6A3, CRACR2B, CYP1A2, CYP2C19, CYP2C9, CYP2D6, CYP3A4, DIO1, DIO2, DIO3,
DMBT1, DUSP2, DYNC1LI2, EFCAB3, EML2, ENO1, EPB41L3, ESR1, ESRRG, FAM171B, FGF7, FKBP10, GRIK4, GULP1, H1-5, H2AC17, H2AX, HGC6.3, HIF1A, HIRA, HMGCS2, HNF4A, HNRNPH3, HSCB, HSP90AB2P,
IFIT1, IL32, IRF1, ITGAM, ITGB3, ITGB5, KLF9, KRT13, LDLR, LHX3, LTB4R, LYRM9, MAPK1, MAPK3, MEIOC, MIER3, NCAPG2, NCOA1, NCOR1, NCOR2, NPY1R, NR3C1, NR4A2, NR5A1, NR5A2,
NUP214, PARP4, PCNA, PCSK1, PCSK2, PEG10, PEX5, PFKP, PLD5, PLXNC1, POLD3, POLG, PPARG, PSCA, PSG7, RAB23, RAB3B, RARA, RARB, RHOV, RNA18S5, RORA, RORC, RPA2, RPL22P11,
SACK1H, SERPINA7, SLC16A3, SLC2A1, SNORA28, SOD1, SPEN, SPTLC2, SRC, SRSF3, SULT1A1, SULT1A3, SULT4A1, TAF5L, TGOLN2, THRA, THRB, TIGD6, TMEM184B, TMEM44, TNFRSF9, TRAF1, TRIM46, TSHB, TTR,
UTP20, WHR1, WLS, ZBED1, ZC3H7B, ZMIZ1, ZNF3, ZNF337, ZNF461, ZNF497, ZNF664, ZNF676
